# Pancreas-fibroblast

Organism: Homo sapiens
Source: Harmonizome dataset Tabula Sapiens Gene-Cell Associations
Set type: cell type
Association: gene-cell type associations by differential expression of gene across cell types
Measurement: gene expression by RNA-seq

fibroblast from pancreas associated with CL_0000057 (Tabula Sapiens)

Genes (100):
- BMP8A (bone morphogenetic protein 8a)
- ABCA10 (ATP binding cassette subfamily A member 10)
- ADAMTSL2 (ADAMTS like 2)
- LONRF2 (LON peptidase N-terminal domain and ring finger 2)
- PTGIR (prostaglandin I2 receptor)
- COL4A4 (collagen type IV alpha 4 chain)
- TAC1 (tachykinin precursor 1)
- LAMC3 (laminin subunit gamma 3)
- CCDC102B (coiled-coil domain containing 102B)
- BTBD3 (BTB domain containing 3)
- NGFR (nerve growth factor receptor)
- EMILIN1 (elastin microfibril interfacer 1)
- EGR3 (early growth response 3)
- LAMB1 (laminin subunit beta 1)
- NR2F1 (nuclear receptor subfamily 2 group F member 1)
- SLC19A2 (solute carrier family 19 member 2)
- THBS1 (thrombospondin 1)
- COL6A3 (collagen type VI alpha 3 chain)
- COL27A1 (collagen type XXVII alpha 1 chain)
- KCNMB1 (potassium calcium-activated channel subfamily M regulatory beta subunit 1)
- STEAP4 (STEAP4 metalloreductase)
- ADAM22 (ADAM metallopeptidase domain 22)
- NTRK1 (neurotrophic receptor tyrosine kinase 1)
- TTN (titin)
- PDGFRB (platelet derived growth factor receptor beta)
- PRPS2 (phosphoribosyl pyrophosphate synthetase 2)
- ENO3 (enolase 3)
- LTBP4 (latent transforming growth factor beta binding protein 4)
- CCDC116 (coiled-coil domain containing 116)
- TPM1 (tropomyosin 1)
- STEAP2 (STEAP2 metalloreductase)
- TIMP3 (TIMP metallopeptidase inhibitor 3)
- PEBP4 (phosphatidylethanolamine binding protein 4)
- NREP (neuronal regeneration related protein)
- RET (ret proto-oncogene)
- CACNA2D2 (calcium voltage-gated channel auxiliary subunit alpha2delta 2)
- SNED1 (sushi, nidogen and EGF like domains 1)
- SLC25A18 (solute carrier family 25 member 18)
- ABCA6 (ATP binding cassette subfamily A member 6)
- AMY2B (amylase alpha 2B)
- ITGB1BP2 (integrin subunit beta 1 binding protein 2)
- PTGES3L (prostaglandin E synthase 3 like)
- CUBN (cubilin)
- EDNRB (endothelin receptor type B)
- ALDH8A1 (aldehyde dehydrogenase 8 family member A1)
- AGMAT (agmatinase (putative))
- MYH7B (myosin heavy chain 7B)
- SUSD2 (sushi domain containing 2)
- SLC20A1 (solute carrier family 20 member 1)
- CTRL (chymotrypsin like)
- CEL (carboxyl ester lipase)
- KLK1 (kallikrein 1)
- NAV1 (neuron navigator 1)
- SLC8A1 (solute carrier family 8 member A1)
- CSTB (cystatin B)
- PYGM (glycogen phosphorylase, muscle associated)
- GHRL (ghrelin and obestatin prepropeptide)
- RAB11FIP3 (RAB11 family interacting protein 3)
- S1PR3 (sphingosine-1-phosphate receptor 3)
- CTRC (chymotrypsin C)
- GATM (glycine amidinotransferase)
- SLIT2 (slit guidance ligand 2)
- CACNA1C (calcium voltage-gated channel subunit alpha1 C)
- POPDC1 (popeye domain cAMP effector 1)
- SCN7A (sodium voltage-gated channel alpha subunit 7)
- TMEM38A (transmembrane protein 38A)
- MLLT11 (MLLT11 transcription factor 7 cofactor)
- ROM1 (retinal outer segment membrane protein 1)
- MMP15 (matrix metallopeptidase 15)
- PBLD (phenazine biosynthesis like protein domain containing)
- TXNDC5 (thioredoxin domain containing 5)
- NEBL (nebulette)
- SLC13A3 (solute carrier family 13 member 3)
- ADGRB2 (adhesion G protein-coupled receptor B2)
- APOC1 (apolipoprotein C1)
- GNMT (glycine N-methyltransferase)
- SLC25A4 (solute carrier family 25 member 4)
- CRYZ (crystallin zeta)
- IGF2BP3 (insulin like growth factor 2 mRNA binding protein 3)
- OBSCN (obscurin, cytoskeletal calmodulin and titin-interacting RhoGEF)
- SLITRK5 (SLIT and NTRK like family member 5)
- LAPTM4B (lysosomal protein transmembrane 4 beta)
- FILIP1 (filamin A interacting protein 1)
- PKIA (cAMP-dependent protein kinase inhibitor alpha)
- CRISPLD2 (cysteine rich secretory protein LCCL domain containing 2)
- ACP5 (acid phosphatase 5, tartrate resistant)
- AK4 (adenylate kinase 4)
- NAV3 (neuron navigator 3)
- DOK4 (docking protein 4)
- HSPB7 (heat shock protein family B (small) member 7)
- EMC10 (ER membrane protein complex subunit 10)
- HEYL (hes related family bHLH transcription factor with YRPW motif like)
- CACNB2 (calcium voltage-gated channel auxiliary subunit beta 2)
- CRYAB (crystallin alpha B)
- PFKP (phosphofructokinase, platelet)
- SERPINE1 (serpin family E member 1)
- SCUBE3 (signal peptide, CUB domain and EGF like domain containing 3)
- BHMT2 (betaine--homocysteine S-methyltransferase 2)
- GSTM3 (glutathione S-transferase mu 3)
- PRICKLE1 (prickle planar cell polarity protein 1)
